Organism: Drosophila melanogaster
Source: Gene Ontology annotations
Aspect: cellular component
Evidence codes: EXP inferred from experiment; IBA biological aspect of ancestor; IEA electronic annotation

Genes annotated directly (2):
- cac (cacophony): located in, EXP PMID:19596851; IEA
- Nrx-1 (Neurexin 1): is active in, IBA

GO term: presynaptic active zone membrane
The membrane portion of the presynaptic active zone; it is the site where docking and fusion of synaptic vesicles occurs for the release of neurotransmitters.
Identifier: GO:0048787
Synonyms: active zone plasma membrane; active zone pre-synaptic plasma membrane; active zone presynaptic plasma membrane; pre-synaptic active zone membrane
Parent terms: is a synaptic membrane; part of presynaptic membrane; part of presynaptic active zone
